receptor-mediated endocytosis
Danio rerio, Gene Ontology annotations

An endocytosis process in which cell surface receptors ensure specificity of transport. A specific receptor on the cell surface binds tightly to the extracellular macromolecule (the ligand) that it recognizes; the plasma-membrane region containing the receptor-ligand complex then undergoes endocytosis, forming a transport vesicle containing the receptor-ligand complex and excluding most other plasma-membrane proteins. Receptor-mediated endocytosis generally occurs via clathrin-coated pits and vesicles.

Identifier: GO:0006898
Synonyms: receptor mediated endocytosis
Parent terms: is a endocytosis; is a vesicle-mediated transport
Child terms with annotated genes: receptor internalization (4); clathrin-dependent endocytosis (19); receptor-mediated endocytosis involved in cholesterol transport (2)
Aspect: biological process
Evidence codes: IBA biological aspect of ancestor; IEA electronic annotation; IMP mutant phenotype

Genes annotated directly (4):
- lrp2a (low density lipoprotein receptor-related protein 2a): acts upstream of or within, IMP PMID:16638803; IMP PMID:21455927 | involved in, IEA
- dab2 (DAB adaptor protein 2): acts upstream of or within, IMP PMID:16638803 | involved in, IBA
- lrp1ab (low density lipoprotein receptor-related protein 1Ab): involved in, IBA; IEA
- lrp2b (low density lipoprotein receptor-related protein 2b): involved in, IBA; IEA

Genes annotated directly: involved in, IEA (5):
hip1ra hip1rb lrp1aa lrp1ba lrp1bb

Genes annotated directly: involved in, IBA (8):
amn, lmbr1l, ly75, mrc1a, mrc2, pla2r1, scarb2b, si:ch211-204c21.1

Further genes annotated to more specific terms (23):
- fcho1 (FCH and mu domain containing endocytic adaptor 1)
- si:ch211-200p22.4 (si:ch211-200p22.4)
- arrb2a (arrestin, beta 2a)
- epn1a (epsin 1a)
- fcho2 (FCH and mu domain containing endocytic adaptor 2)
- si:ch211-176g13.8 (si:ch211-176g13.8)
- itsn1 (intersectin 1 (SH3 domain protein))
- epn3b (epsin 3b)
- ap2m1a (adaptor related protein complex 2 subunit mu 1a)
- ldlra (low density lipoprotein receptor a)
- itsn2a (intersectin 2a)
- ap2m1b (adaptor related protein complex 2 subunit mu 1b)
- hspa8 (heat shock protein 8)
- gpr107 (G protein-coupled receptor 107)
- stab2 (stabilin 2)
- inpp5f (inositol polyphosphate-5-phosphatase F)
- picalmb (phosphatidylinositol binding clathrin assembly protein b)
- dnajc6 (DnaJ heat shock protein family (Hsp40) member C6)
- lmbrd1 (LMBR1 domain containing 1)
- ap2a1 (adaptor related protein complex 2 subunit alpha 1)
- snap91a (synaptosome associated protein 91a)
- picalma (phosphatidylinositol binding clathrin assembly protein a)
- wu:fj42b12 (wu:fj42b12)
